Organism: Homo sapiens
Source: Alliance of Genome Resources disease annotations
Evidence codes: IAGP association of genotype and phenotype; IEA electronic annotation

Associated genes (5):
- MFRP (membrane frizzled-related protein): implicated via orthology, IEA based on Mfrp (Mmu)
- PRPH2 (peripherin 2): implicated, IAGP PMID:8485575; IAGP
- RDH5 (retinol dehydrogenase 5): implicated, IAGP
- RHO (rhodopsin): implicated, IAGP
- RLBP1 (retinaldehyde binding protein 1): implicated via orthology, IEA based on rlbp1a (Dre) | implicated, IAGP

Disease: fundus albipunctatus
A fundus dystrophy that is characterized by discrete uniform white dots over the entire fundus with greatest density in the midperiphery and no macular involvement.
Identifier: DOID:11105
Synonyms: pigmentary retinal dystrophy; RDH5-RELATED DISORDERS
Parent terms: is a retinal disease; is a fundus dystrophy
